Cell type: Glomerular podocytes, Kidney
Species: Mus musculus
Database: singleCellBase
Papers: Molecular detection of maturation stages in the developing kidney
Tissue: Kidney

Markers, PMID 33197428 (1):
Nphs1
